GO term: negative regulation of heterochromatin formation
Species: Rattus norvegicus
Database: Gene Ontology annotations
Description: Any process that stops, prevents, or reduces the frequency, rate or extent of heterochromatin formation.
Identifier: GO:0031452
Synonyms: chromatin decompaction; chromatin decondensation; down regulation of heterochromatin formation; down-regulation of heterochromatin formation; downregulation of heterochromatin formation; negative regulation of heterochromatin assembly
Parent terms: is a positive regulation of gene expression; is a regulation of heterochromatin formation; is a negative regulation of heterochromatin organization
Regulates: negatively regulates heterochromatin formation
Child terms with annotated genes: negative regulation of regulatory ncRNA-mediated heterochromatin formation (3); negative regulation of rDNA heterochromatin formation (2); negative regulation of DNA methylation-dependent heterochromatin formation (2)
Aspect: biological process
Evidence codes: IEA electronic annotation; ISO sequence orthology; ISS sequence or structural similarity

Genes annotated directly (4):
- Dyrk1a (dual specificity tyrosine phosphorylation regulated kinase 1A): involved in, ISO
- Elane (elastase, neutrophil expressed): involved in, IEA; ISO
- Padi4 (peptidyl arginine deiminase 4): involved in, ISS; ISO
- Rlf (RLF zinc finger): acts upstream of or within, ISO

Further genes annotated to more specific terms (7):
Dnmt3l, Eri1, Eri2, Eri3, Kmt2a, Phf2, Phf8
